Organism: Danio rerio
Source: Gene Ontology annotations
Aspect: biological process
Evidence codes: IMP mutant phenotype

Genes annotated directly (1):
- pnp4a (purine nucleoside phosphorylase 4a): acts upstream of or within, IMP PMID:39215102

Further genes annotated to more specific terms (1):
- prtfdc1a (phosphoribosyl transferase domain containing 1a)

GO term: guanine biosynthetic process
The chemical reactions and pathways resulting in the formation of guanine, 2-amino-6-hydroxypurine, a purine that is one of the five main bases found in nucleic acids and a component of a number of phosphorylated guanosine derivatives whose metabolic or regulatory functions are important.
Identifier: GO:0046099
Synonyms: guanine anabolism; guanine biosynthesis; guanine formation; guanine synthesis
Parent terms: is a purine nucleobase biosynthetic process; is a guanine metabolic process
Child terms with annotated genes: guanine salvage (1)
